# siderophore biosynthetic process

Organism: Xenopus tropicalis
Source: Gene Ontology annotations
Aspect: biological process
Evidence codes: IBA biological aspect of ancestor

The chemical reactions and pathways resulting in the formation of siderophores, low molecular weight Fe(III)-chelating substances made by aerobic or facultatively anaerobic bacteria, especially when growing under iron deficient conditions. The complexes of Fe(3+)-siderophores have very high stability constants and are taken up by specific transport systems by microorganisms; the subsequent release of iron requires enzymatic action.

Genes annotated directly (1):
- bdh2 (3-hydroxybutyrate dehydrogenase 2): involved in, IBA

Identifier: GO:0019290
Synonyms: siderophore anabolism; siderophore biosynthesis; siderophore formation; siderophore synthesis
Parent terms: is a siderophore metabolic process; is a nonribosomal peptide biosynthetic process; is a secondary metabolite biosynthetic process
